ZFP37 (ZFP37 zinc finger protein)
Homo sapiens, ChEA3 tissue library, circulatory

Content: genes co-expressed with the factor in samples of this tissue

Co-expressed genes (300):
SPATA4, RP11-448N11.2, RP11-384C12.1, AC105402.2, RPL23AP28, XAGE5, RPL21P71, ATP5MGP3, ST13P21, RPL23AP15, RPL36P16, RPL21P110, RPL21P67, NPM1P45, RP11-864G5.1, RPL7P45, RP11-697N18.2, CLCN3P1, RP11-573G6.2, RPL7P56, GNG5B, RP11-220D10.1, RP3-406A7.3, SLC25A5P4, TPT1P14,
C9orf43, RP3-522P13.1, MMP13, RP11-254G11.1, TMPRSS15, RP11-669B18.1, AC096664.1, SDAD1P2, NANOGNB, RPL13AP17, EEF1GP4, RP11-665C16.1, DUTP1, AKAP17BP, SLC25A5P8, GPX6, RPF2P1, GLULP6, RP11-77G22.2, ARL2BPP6, SEPTIN14P24, RP11-359P18.1, AC011998.2, DNAJA1P1, RP11-321L2.3,
RP11-486M3.2, RPL21P111, FDPSP3, RP11-170L3.7, ST13P12, RP11-552J9.9, OR11K2P, RPL5P33, HMGB1P42, IGHV3-16, RP11-812E19.5, RP3-455H14.1, HNRNPDLP2, OR4F4, SPAG11A, MTND2P31, DSG4, XXBAC-BPGBPG24O18.1, COX6A1P3, MED28P8, RP11-429P7.1, AP000593.5, SDAD1P3, SEPTIN14P1, C4orf50,
AC108039.1, CTC-523E23.10, AP000275.64, AC009263.2, HMGN2P19, THAP12P5, OR4F5, RP11-760D2.13, RPL23AP29, NLRP13, NPM1P28, OR4F17, TUBAP4, OR5AZ1P, RBISP1, HMGB1P48, WSCD2, CTB-1144G6.5, RPS3AP32, ABCD1P2, RPS7P13, RPL23AP85, RPL26P37, RP11-546B8.5, AC073465.1,
RP11-809H16.3, ATP6V0E1P2, CTD-3145H4.1, SEPTIN7P4, OSTCP6, PAICSP3, RNASEH1P2, RP11-90E9.1, RP11-333A23.1, HNRNPA1P73, EIF4EP5, RP11-83M16.3, RP11-144O23.8, HMGB1P26, SUMO2P20, MED15P7, SEPTIN7P5, ATP5MGP4, HYAL4, RP11-1084J3.1, RP11-142C4.4, USP8P1, RP11-156F23.2, RP11-213G2.5, LILRP1,
RP11-42O15.2, OXT, RP11-449L13.2, MISO1, HAUS1P2, UBE2NP1, RPSAP5, RP5-837M10.1, ERHP1, RP11-477G18.1, CELA3A, AC092573.2, PRMT8, SORCS3, GLRXP3, RP11-84C10.1, RP11-382N13.3, RP11-400K9.2, RPL23AP52, CYP51A1P1, C14orf39, RP11-123M21.2, AD000091.3, CTD-2666L21.1, RPL7P24,
RP11-681N23.1, CLDN22, C12orf56, RP11-651P23.2, NDUFAF4P2, KRT18P7, SYT10, RPS23P7, RPL3P12, RPS27AP1, RPLP0P7, RP11-500M8.6, USP9YP4, CALM2P3, RP1-309K20.6, RPS3AP39, UBA52P3, C16orf82, RP11-477G18.2, PKD1L3, ATP8A2P3, RAB41, RPL26P30, RPS3AP14, CTD-2561J22.2,
OSTCP2, SEPTIN7P8, RP11-1166P10.6, HMGN2P6, RPL23AP61, RPS7P5, RP11-379B18.1, SYF2P2, MDGA2, PSMD8P1, RBMS2P1, RP11-175P13.3, DCAF13P1, SPCS2P3, TXNP5, ZP2, RPL12P37, TSPAN1, RP11-1018J11.1, AP1B1P1, RP11-136I13.1, PPIAP19, TPTE2, FDXACB1, CTD-3131K8.1,
CNOT7P1, PSMD12P1, RP11-417L14.1, CTD-2410N18.1, RP11-318A15.7, RP11-744K17.8, HNRNPKP2, TPTE, RP11-393N4.2, CD46P1, RP4-764D2.1, DENND10P1, RP11-522B15.6, EEF1B2P6, ZNF563, RPL7P6, ACSBG2, RPS12P28, PON1, RHOQP2, RP13-926M18.1, H2AZP3, YWHAZP4, CTC-454I21.3, RP11-456J20.1,
RP11-56B16.2, RP11-1021N1.1, PA2G4P1, KRT18P37, POU5F1P5, RP11-760D2.7, RP11-163G10.2, RP11-278C7.1, ATP5MC2P1, ERICH6, RPS23P1, RP4-725G10.3, AF196972.4, RP5-878I13.1, SEPTIN7P1, TBC1D26, CTD-2158P22.4, NELL1, RPL13AP23, ALDOAP1, CACNG2, GRM5, CH17-39B16.1, RP11-1036F1.1, HNRNPA1P58,
TMPRSS12, RP11-1072C15.1, RPL36AP41, MAGOH3P, GLRX3P2, CTC-512J14.5, BCAP31P1, DNAAF6, RP11-51L5.3, GAPDHP76, KLF17, PSMC1P11, GAPDHP31, ST13P11, MYOZ3, SNRPCP3, YWHAZP5, RP11-560B16.5, HSPA8P7, NPM1P12, RP11-883G10.1, RP11-1396O13.2, VDAC1P11, ZNF876P, RPS26P6,
LYPLA1P3, RPS3P7, CLIC1P1, RPL5P12, SLC25A5P5, RP11-392P7.1, TRIM60P14, RPL18AP7, EEF1B2P2, RP11-571F15.3, SLC6A2, ST13P10, SNX6P1, RP11-481K9.4, CTD-2017C7.3, CTB-95D12.1, AGBL1, TUBBP2, GLRA2, RPS7P15, AP000866.1, RP11-201K10.3, VPS26AP1, RPS23P10, RP11-407P15.1
